Stroke, Lacunar
Homo sapiens, Enrichr library DisGeNET

Set type: genes associated with a disease
Resource: https://www.disgenet.org

Genes (14):
ACE, ACE2, C20orf181, IL1A, IL1B, IL6, KALRN, MIRLET7G, MMP2, MTHFR, NOS3, NOTCH3, PLAT, POU2F3
